Relations of Homo sapiens RNF7 in curated interaction databases, through Pathway Commons

RNF7 interacts with ACTB (BioGRID) [PMID 35831314]; APOBEC3F (BioGRID) [PMID 31253590]; APOBEC3G (BioGRID) [PMID 31253590]; ARIH2 (BioGRID) [PMID 34518685, 35831314]; ASB1 (IntAct/BioGRID/HPRD) [PMID 16325183, 33961781]; ASB10 (BioGRID) [PMID 24337577]; ASB11 (BioGRID) [PMID 31387940]; ASB12 (IntAct/BioGRID/HPRD) [PMID 16325183]; ASB13 (BioGRID) [PMID 24337577, 33961781]; ASB2 (IntAct/BioGRID/HPRD) [PMID 16325183, 19300455, 24044920]; ASB3 (BioGRID) [PMID 33961781]; ASB4 (BioGRID) [PMID 24337577]; ASB6 (IntAct/BioGRID) [PMID 16325183, 24337577, 28514442, 33961781]; ASB7 (IntAct/BioGRID/HPRD) [PMID 16325183, 24337577, 33961781]; ASB8 (BioGRID) [PMID 33961781]; ASF1B (BioGRID) [PMID 35831314]; BTRC (BioGRID) [PMID 20638939, 27910872]; CAND1 (BioGRID) [PMID 33961781]; CARD14 (BioGRID) [PMID 29194363]; CASP7 (HPRD) [PMID 10082581]; CBFB (BioGRID) [PMID 23333304, 31253590]; CDC34 (BioGRID) [PMID 16874460, 20638939, 31253590]; CHEK1 (BioGRID) [PMID 33961781]; CHFR (IntAct/BioGRID) [PMID 22493164]; CISH (BioGRID) [PMID 33961781].
RNF7 interacts with CLEC4G (IntAct) [PMID 18230642, 18624398]; COPS7B (BioGRID) [PMID 33961781]; CREBBP (BioGRID) [PMID 32238831]; CSDE1 (BioGRID) [PMID 35831314]; CSNK1E (BioGRID) [PMID 33961781]; CSNK2A1 (BioGRID/HPRD) [PMID 10512750, 12470599, 12748192]; CSNK2B (BioGRID/HPRD) [PMID 10512750, 11710515, 12470599]; CUL1 (BioGRID/HPRD) [PMID 10230407, 11483504, 11506706, 19250909, 20638939, 27591266 and 1 more]; CUL2 (BioGRID/HPRD) [PMID 10230407, 19250909]; CUL3 (IntAct/BioGRID) [PMID 19250909, 34591642]; CUL4A (BioGRID) [PMID 10230407, 19250909, 33961781]; CUL4B (BioGRID) [PMID 19250909, 33961781]; CUL5 (IntAct/BioGRID/HPRD) [PMID 10230407, 16325183, 17828303, 19250909, 21145461, 21516116 and 21 more]; CUL9 (BioGRID) [PMID 33961781]; CYCS (HPRD) [PMID 10082581]; DALRD3 (BioGRID) [PMID 33961781]; DCUN1D2 (BioGRID) [PMID 26906416]; DCUN1D3 (BioGRID) [PMID 26906416]; DCUN1D4 (BioGRID) [PMID 26906416]; DCUN1D5 (BioGRID) [PMID 26906416]; DDB1 (BioGRID) [PMID 35831314]; DDB2 (BioGRID) [PMID 33961781]; DHX15 (BioGRID) [PMID 35831314]; DHX40 (BioGRID) [PMID 33961781]; DPYSL2 (BioGRID) [PMID 35831314].
RNF7 interacts with ELOB (BioGRID) [PMID 23333304, 24438103, 31253590, 33961781, 35831314]; ELOC (BioGRID) [PMID 23333304, 24438103, 35831314]; EPDR1 (BioGRID) [PMID 33961781]; EPRS1 (BioGRID) [PMID 35831314]; ERBIN (BioGRID) [PMID 27910872]; FLNB (BioGRID) [PMID 35831314]; FZR1 (BioGRID) [PMID 32905768]; GARS1 (BioGRID) [PMID 35831314]; GCLM (BioGRID) [PMID 33961781]; GEM (IntAct/BioGRID) [PMID 18230642, 18624398]; GHR (BioGRID) [PMID 25505247]; GLMN (BioGRID) [PMID 22405651]; GNB1L (BioGRID) [PMID 33961781]; GSTM3 (BioGRID) [PMID 35831314]; HMGCS1 (BioGRID) [PMID 19953087]; HNRNPF (BioGRID) [PMID 35831314]; HSD17B8 (BioGRID) [PMID 33961781]; HSPA1A (BioGRID) [PMID 35831314]; HSPA1B (BioGRID) [PMID 35831314]; HSPA6 (BioGRID) [PMID 35831314]; HSPA7 (BioGRID) [PMID 35831314]; HSPA8 (BioGRID) [PMID 35831314]; IKBKG (IntAct/BioGRID) [PMID 20098747]; ITM2C (IntAct/BioGRID/HPRD) [PMID 16189514]; KIF5B (BioGRID) [PMID 35831314].
RNF7 interacts with KLC1 (BioGRID) [PMID 35831314]; KYAT3 (BioGRID) [PMID 33961781]; LARS1 (BioGRID) [PMID 35831314]; LRRC41 (BioGRID) [PMID 33961781]; MAP4 (BioGRID) [PMID 35831314]; MAT2A (BioGRID) [PMID 35831314]; MAX (BIND) [PMID 12808131]; METAP2 (BioGRID) [PMID 33961781]; MKRN3 (IntAct/BioGRID) [PMID 22493164]; MNAT1 (IntAct/BioGRID) [PMID 22493164]; MYC (BIND) [PMID 12808131]; NEDD4 (BioGRID) [PMID 19953087, 25216516]; NEDD4L (BioGRID) [PMID 19953087]; NMD3 (BioGRID) [PMID 33961781]; PABPC1 (BioGRID) [PMID 35831314]; PABPC4 (BioGRID) [PMID 35831314]; PCMTD1 (BioGRID) [PMID 33961781]; PCMTD2 (BioGRID) [PMID 33961781]; PCNA (IntAct) [PMID 26030842]; PDCD2L (BioGRID) [PMID 33961781]; PDF (BioGRID) [PMID 33961781]; PLA2G15 (HPRD) [PMID 10230407]; PLCG1 (BioGRID) [PMID 33961781]; PLEKHA4 (BioGRID) [PMID 31091453]; PMAIP1 (BioGRID) [PMID 27591266].
RNF7 interacts with PRDX1 (BioGRID) [PMID 33712558]; PSMD10 (BioGRID) [PMID 35831314]; RAB40B (BioGRID) [PMID 33961781, 33999101, 34453716]; RAB40C (IntAct/BioGRID) [PMID 15601820, 33961781, 35512830]; RAD50 (BioGRID) [PMID 35831314]; RBPJ (BioGRID) [PMID 33961781]; RBX1 (BioGRID) [PMID 35831314]; RNF138 (BioGRID) [PMID 33961781]; RUFY1 (BioGRID) [PMID 35831314]; SKP2 (BioGRID) [PMID 11255262]; SOCS2 (BioGRID) [PMID 21980433, 33961781]; SOCS3 (IntAct/BioGRID) [PMID 15601820, 24438103]; SOCS4 (BioGRID) [PMID 33961781]; SOCS5 (BioGRID) [PMID 33961781]; SOCS6 (BioGRID) [PMID 33961781]; SOCS7 (BioGRID) [PMID 33961781]; SPSB1 (IntAct/BioGRID) [PMID 15601820]; SPSB2 (IntAct/BioGRID) [PMID 15601820, 33961781]; SPSB3 (BioGRID) [PMID 33961781]; SPSB4 (IntAct/BioGRID) [PMID 15601820, 28931592]; SPTAN1 (IntAct) [PMID 30021884]; STK39 (BioGRID) [PMID 33961781]; TAF1 (BIND) [PMID 12808131]; TBC1D31 (BioGRID) [PMID 33961781]; TBCE (BioGRID) [PMID 33961781].
RNF7 interacts with TDP2 (BioGRID) [PMID 33961781]; TGFBRAP1 (BioGRID) [PMID 33961781]; TNFSF13B (HPRD) [PMID 16325183]; TRIM46 (IntAct/BioGRID) [PMID 22493164]; TRIM8 (IntAct/BioGRID) [PMID 22493164]; TRUB2 (BioGRID) [PMID 33961781]; TTC28 (BioGRID) [PMID 33961781]; TULP4 (BioGRID) [PMID 33961781]; UBA1 (HPRD) [PMID 16325183]; UBA3 (BioGRID) [PMID 34518685]; UBE2C (BioGRID) [PMID 27591266, 27910872, 32905768, 35869491]; UBE2D1 (IntAct/BioGRID/HPRD) [PMID 16325183, 18799729, 19037258, 19549727, 20603330, 21737450 and 6 more]; UBE2D2 (IntAct/BioGRID) [PMID 19549727, 24438103, 36395886, 36608670]; UBE2D3 (BioGRID) [PMID 20638939, 24438103, 27234298, 27910872]; UBE2D4 (IntAct/BioGRID) [PMID 19549727]; UBE2F (BioGRID) [PMID 19250909, 23300442, 25912140, 27591266, 29958295, 33184273 and 3 more]; UBE2L3 (BioGRID) [PMID 30587576]; UBE2M (BioGRID) [PMID 19250909]; UBE2Q1 (IntAct/BioGRID) [PMID 19549727]; UBE2S (BioGRID) [PMID 27591266, 27910872, 32905768]; UCHL5 (BioGRID) [PMID 35831314]; UGDH (BioGRID) [PMID 33961781]; USP40 (BioGRID) [PMID 35605301]; VCP (BioGRID) [PMID 23383273]; VHL (BioGRID) [PMID 17828303].
RNF7 interacts with VPS11 (BioGRID) [PMID 33961781]; WSB1 (BioGRID) [PMID 33961781]; WSB2 (BioGRID) [PMID 33961781]; ZRANB1 (BioGRID) [PMID 35944360].
RNF7 is in a complex with ASB1 (CORUM) [PMID 16325183]; ASB12 (CORUM) [PMID 16325183]; ASB2 (CORUM) [PMID 16325183]; ASB6 (CORUM) [PMID 16325183]; ASB7 (CORUM) [PMID 16325183]; CUL5 (CORUM) [PMID 16325183]; ELOB (CORUM) [PMID 16325183]; ELOC (CORUM) [PMID 16325183].